Organism: Mus musculus
Source: miEAA, miRTarBase mature

microRNAs (7):
- mmu-miR-129-5p
- mmu-miR-297a-5p
- mmu-miR-297b-5p
- mmu-miR-297c-5p
- mmu-miR-669h-3p
- mmu-miR-669k-3p
- mmu-miR-675-3p

microRNA set: Slamf1
